microRNA set: inflorescence development (GO:0010229)
Species: Arabidopsis thaliana
Database: miEAA, GO Annotations indirect mature

microRNAs (3):
ath-miR156a-5p ath-miR156f-5p ath-miR157a-5p
